Structure: 8-cell stage conceptus (part 1 of 2)
Species: Mus musculus
Database: Alliance of Genome Resources curated wild-type expression
Identifier: EMAPA:36044
Parent terms: is a 4-8 cell stage conceptus
Child terms with annotated genes: second polar body (15); 8-cell stage embryo (300)
Aspect: anatomical structure

Genes expressed here (897):
- 2810021J22Rik: (TS03, RT-PCR) PMID:20412781
- Aatf: (TS03, RT-PCR) PMID:20412781
- Abt1: (TS03, RT-PCR) PMID:20412781
- Acin1: (TS03, RT-PCR) PMID:20412781
- Actb (actin, beta): (TS03, RT-PCR) PMID:15895466; (TS03, RT-PCR) PMID:37669129
- Adar: (TS03, RT-PCR) PMID:23571754
- Adipor1: (TS03, RT-PCR) PMID:20663797
- Adipor2: (TS03, RT-PCR) PMID:20663797
- Ago2: (TS03, RT-PCR) PMID:16943360
- Ago3: (TS03, RT-PCR) PMID:16943360
- Ago4: (TS03, RT-PCR) PMID:16943360
- Ahctf1: (TS03, RT-PCR) PMID:20412781
- Aicda: (TS03, RT-PCR) PMID:24670652
- Ajuba: (TS03, RT-PCR) PMID:20412781
- Akt1 (Akt serine/threonine kinase 1): (TS03, western) PMID:33052068
- Alpl: (TS03, RT-PCR) PMID:2133555
- Alppl2: (TS03, RT-PCR) PMID:2133555
- Ampd3: (TS03, RT-PCR) PMID:16964442
- Ankfy1: (TS03, RT-PCR) PMID:20412781
- Anp32b: (TS03, RT-PCR) PMID:37669129
- Apbb2 (amyloid beta precursor protein binding family B member 2): (TS03, RT-PCR) PMID:16964442
- Apobec1: (TS03, RT-PCR) PMID:24670652
- Aqp1: (TS03, RT-PCR) PMID:11066060
- Aqp3: (TS03, RT-PCR) PMID:11066060
- Aqp5: (TS03, RT-PCR) PMID:11066060
- Aqp6: (TS03, RT-PCR) PMID:11066060
- Aqp7: (TS03, RT-PCR) PMID:11066060
- Aqp9: (TS03, RT-PCR) PMID:11066060
- Arfgap2: (TS03, RT-PCR) PMID:20412781
- Arid1a: (TS03, RT-PCR) PMID:20412781; (TS03, RT-PCR) PMID:18448678
- Arid2: (TS03, RT-PCR) PMID:20412781
- Arid3b: (TS03, RT-PCR) PMID:20412781
- Arid5b: (TS03, RT-PCR) PMID:20412781
- Arnt: (TS03, RT-PCR) PMID:20412781
- Artn: (TS03, RT-PCR) PMID:19580811
- Asap1: (TS03, RT-PCR) PMID:16964442
- Ascl2: (TS03, RT-PCR) PMID:9622625
- Ash1l: (TS03, RT-PCR) PMID:20412781
- Atad2: (TS03, RT-PCR) PMID:20412781
- Atf1 (activating transcription factor 1): (TS03, RT-PCR) PMID:20412781
- Atf2 (activating transcription factor 2): (TS03, RT-PCR) PMID:20412781
- Atf4 (activating transcription factor 4): (TS03, RT-PCR) PMID:20412781
- Atf6b: (TS03, RT-PCR) PMID:20412781
- Atf7: (TS03, RT-PCR) PMID:20412781
- Atp1a3: (TS03, RT-PCR) PMID:10837135
- Atp1b1: (TS03, RT-PCR)
- Atp1b2: (TS03, RT-PCR) PMID:10837135
- Atp1b3: (TS03, RT-PCR) PMID:10837135
- Atp6v0a2: (TS03, RT-PCR) PMID:16964442
- B2m: (TS03, RT-PCR) PMID:9764360
- Bach1: (TS03, RT-PCR) PMID:20412781
- Bad: (TS03, northern) PMID:9771644
- Bak1: (TS03, RT-PCR) PMID:10377054
- Bax: (TS03, northern) PMID:9771644; (TS03, RT-PCR) PMID:9723184; 1 more
- Baz1a: (TS03, RT-PCR) PMID:20412781
- Baz1b: (TS03, RT-PCR) PMID:20412781
- Baz2a: (TS03, RT-PCR) PMID:20412781
- Bbx: (TS03, RT-PCR) PMID:20412781
- Bcl2: (TS03, northern) PMID:9771644; (TS03, immunohistochemistry) PMID:21248291; 2 more
- Bcl2l1: (TS03, northern) PMID:9771644; (TS03, RT-PCR) PMID:10377054; 1 more
- Bcl2l2: (TS03, northern) PMID:9771644; (TS03, RT-PCR) PMID:10377054
- Bhlhe40: (TS03, RT-PCR) PMID:20412781
- Bhmt: (TS03, RT-PCR) PMID:22847001
- Bmal1: (TS03, RT-PCR) PMID:20412781
- Bmi1: (TS03, RT-PCR) PMID:24670652
- Bmp2k: (TS03, RT-PCR) PMID:16964442
- Bmyc: (TS03, RT-PCR) PMID:20412781
- Bpgm: (TS03, RT-PCR) PMID:12493692
- Bptf: (TS03, RT-PCR) PMID:20412781
- Brd2: (TS03, RT-PCR) PMID:20412781
- Brd3: (TS03, RT-PCR) PMID:20412781
- Brd4: (TS03, RT-PCR) PMID:20412781
- Brd7: (TS03, RT-PCR) PMID:20412781
- Brd8: (TS03, RT-PCR) PMID:20412781
- Brdt: (TS03, RT-PCR) PMID:20412781
- Brpf1: (TS03, RT-PCR) PMID:20412781
- Bscl2: (TS03, RT-PCR) PMID:16964442
- Bsg: (TS03, RT-PCR) PMID:12056458
- Btbd7: (TS03, RT-PCR) PMID:20412781
- Btbd9: (TS03, RT-PCR) PMID:20412781
- Bysl: (TS03, RT-PCR) PMID:17242206
- Bzw1 (basic leucine zipper and W2 domains 1): (TS03, RT-PCR) PMID:36333315; (TS03, western) PMID:36333315
- Bzw2: (TS03, RT-PCR) PMID:36333315
- C2cd3: (TS03, RT-PCR) PMID:16964442
- Calcr: (TS03, RT-PCR) PMID:9753683
- Casp12: (TS03, RT-PCR) PMID:10377054
- Casp2: (TS03, RT-PCR) PMID:10377054
- Casp3: (TS03, RT-PCR) PMID:10377054
- Casp6: (TS03, RT-PCR) PMID:10377054
- Casp7: (TS03, RT-PCR) PMID:10377054
- Cbx2: (TS03, RT-PCR) PMID:20412781
- Ccar1: (TS03, RT-PCR) PMID:20412781
- Ccm2: (TS03, RT-PCR) PMID:17214902
- Ccna2: (TS03, RT-PCR) PMID:37669129
- Ccne1: (TS03, RT-PCR) PMID:21519154
- Cd320: (TS03, RT-PCR) PMID:37669129
- Cdc42: (TS03, RT-PCR) PMID:14516655
- Cdc5l (cell division cycle 5-like): (TS03, RT-PCR) PMID:20412781
- Cdh1: (TS03, western) PMID:1638988; (TS03, RT-PCR) PMID:7536656
- Cdkn1a: (TS03, RT-PCR) PMID:32253738
- Cdx2: (TS03, RT-PCR) PMID:23353788; (TS03, RT-PCR) PMID:20412781; 2 more
- Cebpa: (TS03, RT-PCR) PMID:20412781
- Cers5: (TS03, RT-PCR) PMID:20412781
- Cgn: (TS03, western) PMID:8325239
- Chd1: (TS03, RT-PCR) PMID:26092847
- Chd3: (TS03, RT-PCR) PMID:20412781
- Chrac1: (TS03, RT-PCR) PMID:20412781
- Chuk: (TS03, RT-PCR) PMID:19703589
- Cic: (TS03, RT-PCR) PMID:20412781
- Cited1: (TS03, RT-PCR) PMID:20412781
- Cited2: (TS03, RT-PCR) PMID:20412781
- Cited4: (TS03, RT-PCR) PMID:20412781
- Clcn1: (TS03, RT-PCR) PMID:23115349
- Clcn4: (TS03, RT-PCR) PMID:23115349
- Clcn5: (TS03, RT-PCR) PMID:23115349
- Clcn6: (TS03, RT-PCR) PMID:23115349
- Clcn7: (TS03, RT-PCR) PMID:23115349
- Clcnka: (TS03, RT-PCR) PMID:23115349
- Clcnkb: (TS03, RT-PCR) PMID:23115349
- Clock: (TS03, RT-PCR) PMID:19020302; (TS03, RT-PCR) PMID:20412781
- Cmklr2: (TS03, RT-PCR) PMID:24589776
- Cnih1: (TS03, northern) PMID:10022955; (TS03, RT-PCR) PMID:10022955
- Cnih2: (TS03, RT-PCR) PMID:10022955
- Cnot2: (TS03, RT-PCR) PMID:20412781
- Cnot6: (TS03, RT-PCR) PMID:30478191
- Cnot6l: (TS03, RT-PCR) PMID:30478191
- Cops8: (TS03, RT-PCR) PMID:14636993
- Cpeb2: (TS03, RT-PCR) PMID:35133290; (TS03, immunohistochemistry) PMID:35133290
- Cphx1: (TS03, RT-PCR) PMID:20412781
- Cpt1b: (TS03, RT-PCR) PMID:15237209
- Cpt2 (carnitine palmitoyltransferase 2): (TS03, RT-PCR) PMID:15237209
- Crb2: (TS03, RT-PCR) PMID:29155075
- Crb3: (TS03, RT-PCR) PMID:29155075
- Creb3: (TS03, RT-PCR) PMID:20412781
- Crip2: (TS03, RT-PCR) PMID:20412781
- Cryl1: (TS03, RT-PCR) PMID:16964442
- Csf2ra: (TS03, RT-PCR) PMID:11259269
- Csrp2: (TS03, RT-PCR) PMID:20412781
- Ctcf: (TS03, RT-PCR) PMID:20412781
- Ctdsp1: (TS03, RT-PCR) PMID:20412781
- Ctdsp2: (TS03, RT-PCR) PMID:20412781
- Ctnnb1: (TS03, RT-PCR) PMID:20412781
- Cux1: (TS03, RT-PCR) PMID:20412781
- Cux2 (cut-like homeobox 2): (TS03, RT-PCR) PMID:20412781
- Cxadr: (TS03, RT-PCR) PMID:27226313
- Cxxc1: (TS03, RT-PCR) PMID:20412781
- Cyp19a1: (TS03, RT-PCR) PMID:16964442
- Dbf4: (TS03, RT-PCR) PMID:20412781
- Dcun1d5: (TS03, RT-PCR) PMID:20412781
- Deaf1: (TS03, RT-PCR) PMID:20412781
- Dek: (TS03, RT-PCR) PMID:20412781
- Dido1: (TS03, RT-PCR) PMID:20412781
- Dipk1b: (TS03, RT-PCR) PMID:16964442
- Dmbx1: (TS03, RT-PCR) PMID:20412781
- Dmtf1: (TS03, RT-PCR) PMID:20412781
- Dnmt1: (TS03, RT-PCR) PMID:20412781; (TS03, RT-PCR) PMID:15634679; 2 more
- Dnmt3a: (TS03, RT-PCR) PMID:15634679; (TS03, RT-PCR) PMID:15919778
- Dnmt3b: (TS03, RT-PCR) PMID:15919778
- Dnmt3l: (TS03, RT-PCR) PMID:26417043
- Dop1b: (TS03, RT-PCR) PMID:20412781
- Dpf2: (TS03, RT-PCR) PMID:20412781
- Dpf3: (TS03, RT-PCR) PMID:20412781
- Dpm1: (TS03, RT-PCR) PMID:20412781
- Dppa3: (TS03, RT-PCR) PMID:37669129; (TS03, RT-PCR) PMID:21321204
- Dppa5a: (TS03, RT-PCR) PMID:12466296
- Dr1: (TS03, RT-PCR) PMID:20412781
- Drap1: (TS03, RT-PCR) PMID:20412781
- Dsc2: (TS03, RT-PCR) PMID:7536656
- Dtl: (TS03, RT-PCR) PMID:28818995
- Duxbl1: (TS03, RT-PCR) PMID:20412781
- Dynll1 (dynein light chain LC8-type 1): (TS03, RT-PCR) PMID:15919778
- E2f1: (TS03, RT-PCR) PMID:20412781; (TS03, RT-PCR) PMID:21519154
- E2f2: (TS03, RT-PCR) PMID:20412781
- E2f4: (TS03, RT-PCR) PMID:20412781
- E2f5: (TS03, RT-PCR) PMID:20412781
- E2f6 (E2F transcription factor 6): (TS03, RT-PCR) PMID:20412781
- Egfl7: (TS03, RT-PCR) PMID:18556249
- Egfr: (TS03, RT-PCR) PMID:15306553
- Ehf: (TS03, RT-PCR) PMID:16964442
- Eif2b2: (TS03, RT-PCR) PMID:20412781
- Eif3h: (TS03, RT-PCR) PMID:20412781
- Eif4e1b: (TS03, RT-PCR) PMID:17015433
- Eif4e2: (TS03, RT-PCR) PMID:7545925
- Eif4ebp1: (TS03, western) PMID:33052068
- Elf1: (TS03, RT-PCR) PMID:20412781
- Elf3: (TS03, RT-PCR) PMID:20412781
- Elk1: (TS03, RT-PCR) PMID:20412781
- Ep300 (E1A binding protein p300): (TS03, RT-PCR) PMID:39080296
- Epas1: (TS03, RT-PCR) PMID:20412781
- Erbb3: (TS03, RT-PCR) PMID:15306553
- Erbb4: (TS03, RT-PCR) PMID:15306553
- Erf (Ets2 repressor factor): (TS03, RT-PCR) PMID:20412781
- Erh: (TS03, RT-PCR) PMID:7545925
- Eri1: (TS03, RT-PCR) PMID:20412781
- Esr1: (TS03, RT-PCR) PMID:20412781
- Esrrb (estrogen related receptor, beta): (TS03, RT-PCR) PMID:20412781; (TS03, RT-PCR) PMID:24670652
- Ets2: (TS03, RT-PCR) PMID:20412781
- Etv3: (TS03, RT-PCR) PMID:20412781
- Etv5: (TS03, RT-PCR) PMID:20412781
- Etv6: (TS03, RT-PCR) PMID:20412781
- Exoc2: (TS03, RT-PCR) PMID:20412781
- Exosc1: (TS03, RT-PCR); (TS03, RT-PCR) PMID:37940010
- Exosc10: (TS03, immunohistochemistry) PMID:34965385; (TS03, RT-PCR) PMID:34965385; 1 more
- Exosc2: (TS03, RT-PCR) PMID:37940010
- Exosc3: (TS03, RT-PCR) PMID:37940010
- Exosc4: (TS03, RT-PCR) PMID:37940010
- Exosc5: (TS03, RT-PCR) PMID:37940010
- Exosc6: (TS03, RT-PCR) PMID:37940010
- Exosc7: (TS03, RT-PCR) PMID:37940010
- Exosc8: (TS03, RT-PCR) PMID:37940010; (TS03, RT-PCR) PMID:37669129
- Exosc9: (TS03, RT-PCR) PMID:37940010
- Faf1: (TS03, RT-PCR) PMID:18303090; (TS03, RT-PCR) PMID:28630100; 1 more
- Fblim1: (TS03, RT-PCR) PMID:20412781
- Fbxl19: (TS03, RT-PCR) PMID:20412781
- Fbxo43: (TS03, RT-PCR) PMID:16456547; (TS03, western) PMID:16456547
- Fbxo5: (TS03, western) PMID:16456547; (TS03, RT-PCR) PMID:16456547
- Fbxw16: (TS03, RT-PCR) PMID:12493692
- Fcgrt: (TS03, RT-PCR) PMID:10836253
- Fiz1: (TS03, RT-PCR) PMID:20412781
- Folr1: (TS03, RT-PCR) PMID:23904512; (TS03, RT-PCR) PMID:29034232
- Foxh1: (TS03, RT-PCR) PMID:20412781
- Foxj2: (TS03, RT-PCR) PMID:20412781; (TS03, RT-PCR) PMID:11025217
- Foxj3: (TS03, RT-PCR) PMID:20412781
- Foxk1: (TS03, RT-PCR) PMID:20412781
- Foxm1: (TS03, RT-PCR) PMID:20412781
- Foxn2: (TS03, RT-PCR) PMID:20412781
- Foxo1: (TS03, RT-PCR) PMID:20412781
- Fthl17b: (TS03, RT-PCR) PMID:20185572
- Fthl17d: (TS03, RT-PCR) PMID:20185572
- Fthl17e: (TS03, RT-PCR) PMID:20185572
- Fthl17f: (TS03, RT-PCR) PMID:20185572
- Fxyd2 (FXYD domain-containing ion transport regulator 2): (TS03, RT-PCR) PMID:11526196; (TS03, RT-PCR) PMID:9396759
- Fyco1: (TS03, RT-PCR) PMID:9136115
- Gabpa: (TS03, RT-PCR) PMID:20412781
- Gadd45gip1: (TS03, RT-PCR) PMID:18200042
- Gapdh: (TS03, RT-PCR) PMID:18448678; (TS03, RT-PCR) PMID:37669129; 1 more
- Gas6: (TS03, RT-PCR) PMID:21850267
- Gata1: (TS03, RT-PCR) PMID:20412781
- Gata2: (TS03, RT-PCR) PMID:20412781
- Gata3: (TS03, RT-PCR) PMID:20412781
- Gata4 (GATA binding protein 4): (TS03, RT-PCR) PMID:20412781
- Gata6: (TS03, RT-PCR) PMID:20412781
- Gatad2b: (TS03, RT-PCR) PMID:20412781
- Gfra3: (TS03, RT-PCR) PMID:19580811
- Gja1: (TS03, RT-PCR) PMID:8631157
- Gja5: (TS03, RT-PCR) PMID:8631157
- Gjb3: (TS03, RT-PCR) PMID:8631157
- Gjb4: (TS03, RT-PCR) PMID:8631157
- Gjc1: (TS03, RT-PCR) PMID:8631157
- Glis2: (TS03, RT-PCR) PMID:20412781
- Gls (glutaminase): (TS03, RT-PCR) PMID:9170104
- Glyr1: (TS03, RT-PCR) PMID:20412781
- Gm45011: (TS03, RT-PCR) PMID:30550787; (TS03, northern) PMID:30550787
- Gmeb1: (TS03, RT-PCR) PMID:20412781
- Gna11: (TS03, RT-PCR) PMID:8858601
- Gna12: (TS03, RT-PCR) PMID:8858601
- Gna13: (TS03, RT-PCR) PMID:8858601
- Gna14 (guanine nucleotide binding protein, alpha 14): (TS03, RT-PCR) PMID:8858601
- Gnai1: (TS03, RT-PCR) PMID:8858601
- Gnai2 (G protein subunit alpha i2): (TS03, RT-PCR) PMID:8858601
- Gnai3 (G protein subunit alpha i3): (TS03, RT-PCR) PMID:8858601
- Gnao1: (TS03, RT-PCR) PMID:8858601
- Gnaq: (TS03, RT-PCR) PMID:8858601
- Gnas: (TS03, RT-PCR) PMID:8858601
- Gnat2: (TS03, RT-PCR) PMID:8858601
- Gnaz: (TS03, RT-PCR) PMID:8858601
- Gnb1: (TS03, RT-PCR) PMID:8858601
- Gnb2: (TS03, RT-PCR) PMID:8858601
- Gnb4 (guanine nucleotide binding protein (G protein), beta 4): (TS03, RT-PCR) PMID:8858601
- Gnb5: (TS03, RT-PCR) PMID:8858601
- Gng2: (TS03, RT-PCR) PMID:8858601
- Gng3: (TS03, RT-PCR) PMID:8858601
- Gng5: (TS03, RT-PCR) PMID:8858601
- Gng7: (TS03, RT-PCR) PMID:8858601
- Gpcpd1 (glycerophosphocholine phosphodiesterase 1): (TS03, RT-PCR) PMID:7545925
- Grhl2 (grainyhead like transcription factor 2): (TS03, RT-PCR) PMID:20412781
- Grn: (TS03, RT-PCR) PMID:10625564
- Gsc: (TS03, RT-PCR) PMID:20412781
- Gtf2a1 (general transcription factor II A, 1): (TS03, RT-PCR) PMID:20412781
- Gtf2e1: (TS03, RT-PCR) PMID:20412781
- Gtf2h2: (TS03, RT-PCR) PMID:20412781
- Gtf2i (general transcription factor II I): (TS03, RT-PCR) PMID:20412781
- Gtf3a: (TS03, RT-PCR) PMID:20412781
- Gtf3c5: (TS03, RT-PCR) PMID:20412781
- H1f0: (TS03, RT-PCR) PMID:9499577
- H2-D1 (histocompatibility 2, D region locus 1): (TS03, RT-PCR) PMID:9764360
- H2-Q7: (TS03, RT-PCR) PMID:9746747
- H2-Q9 (histocompatibility 2, Q region locus 9): (TS03, RT-PCR) PMID:9746747
- H2az1: (TS03, RT-PCR) PMID:23904512; (TS03, RT-PCR) PMID:23677982
- Hand1: (TS03, RT-PCR) PMID:20412781
- Hbp1: (TS03, RT-PCR) PMID:20412781
- Hdac1: (TS03, RT-PCR) PMID:15919778
- Hesx1: (TS03, RT-PCR) PMID:20412781
- Hhex: (TS03, RT-PCR) PMID:20412781
- Hif1a: (TS03, RT-PCR) PMID:20412781
- Hinfp (histone H4 transcription factor): (TS03, RT-PCR) PMID:20412781
- Hivep1: (TS03, RT-PCR) PMID:20412781
- Hltf: (TS03, RT-PCR) PMID:20412781
- Hmbox1: (TS03, RT-PCR) PMID:20412781
- Hmg20a: (TS03, RT-PCR) PMID:20412781
- Hmg20b (high mobility group 20B): (TS03, RT-PCR) PMID:20412781
- Hmga2: (TS03, RT-PCR) PMID:20412781
- Hmgb1: (TS03, RT-PCR) PMID:9767109; (TS03, RT-PCR) PMID:20412781
- Hmgb3: (TS03, RT-PCR) PMID:37669129
- Hmgn5: (TS03, RT-PCR) PMID:20412781
- Hmgxb3: (TS03, RT-PCR) PMID:20412781
- Hmgxb4: (TS03, RT-PCR) PMID:20412781
- Hmox1: (TS03, RT-PCR) PMID:15919778
- Hsf1: (TS03, RT-PCR) PMID:24670652; (TS03, RT-PCR) PMID:20412781
- Hspa4l: (TS03, RT-PCR) PMID:16964442
- Hspa9 (heat shock protein family A (Hsp70) member 9): (TS03, RT-PCR) PMID:37669129
- Hspbap1: (TS03, RT-PCR) PMID:20412781
- Ibtk: (TS03, RT-PCR) PMID:20412781
- Id3: (TS03, RT-PCR) PMID:20412781
- Igf1r: (TS03, RT-PCR) PMID:1317321
- Igf2: (TS03, RT-PCR) PMID:1317321
- Igf2bp2: (TS03, western) PMID:31406667
- Igf2r: (TS03, RT-PCR) PMID:1317321
- Ikbkg: (TS03, RT-PCR) PMID:20412781
- Ikzf5: (TS03, RT-PCR) PMID:20412781
- Il1b: (TS03, RT-PCR) PMID:8953518
- Ing1: (TS03, RT-PCR) PMID:20412781
- Ing2: (TS03, RT-PCR) PMID:20412781
- Ing3: (TS03, RT-PCR) PMID:20412781
- Ing4: (TS03, RT-PCR) PMID:20412781
- Ing5: (TS03, RT-PCR) PMID:20412781
- Insr: (TS03, RT-PCR) PMID:1317321
- Ints12: (TS03, RT-PCR) PMID:20412781
- Iqgap1: (TS03, RT-PCR) PMID:14516655
- Iqgap2: (TS03, RT-PCR) PMID:14516655
- Irf3 (interferon regulatory factor 3): (TS03, RT-PCR) PMID:20412781
- Irf6: (TS03, RT-PCR) PMID:20412781
- Isl2: (TS03, RT-PCR) PMID:20412781
- Iws1: (TS03, RT-PCR) PMID:30846735
- Jade1: (TS03, RT-PCR) PMID:20412781
- Jarid2: (TS03, RT-PCR) PMID:20412781
- Jmjd4: (TS03, RT-PCR) PMID:20412781
- Jmjd6: (TS03, RT-PCR) PMID:20412781
- Junb: (TS03, RT-PCR) PMID:20412781
- Kat2a: (TS03, RT-PCR) PMID:20412781
- Kat2b: (TS03, RT-PCR) PMID:20412781
- Kat6b (K(lysine) acetyltransferase 6B): (TS03, RT-PCR) PMID:20412781
- Kat7: (TS03, RT-PCR) PMID:20412781
- Kcmf1: (TS03, RT-PCR) PMID:20412781
- Kcnh2: (TS03, RT-PCR) PMID:14668215
- Kcnk10: (TS03, RT-PCR) PMID:22419831
- Kcnk2: (TS03, RT-PCR) PMID:22419831
- Kcnk3: (TS03, RT-PCR) PMID:22419831
- Kcnk4: (TS03, RT-PCR) PMID:22419831
- Kcnk9: (TS03, RT-PCR) PMID:22419831
- Kcnn3: (TS03, RT-PCR) PMID:22416006; (TS03, western) PMID:22416006
- Kdm3b: (TS03, RT-PCR) PMID:20412781
- Kdm4a: (TS03, RT-PCR) PMID:20412781; (TS03, RT-PCR) PMID:19696013
- Kdm4b: (TS03, RT-PCR) PMID:20412781; (TS03, RT-PCR) PMID:19696013
- Kdm4c: (TS03, RT-PCR) PMID:20412781; (TS03, RT-PCR) PMID:19696013
- Kdm5a: (TS03, RT-PCR) PMID:20412781
- Kdm5b: (TS03, RT-PCR) PMID:20412781
- Kdm5c: (TS03, RT-PCR) PMID:20412781
- Kdm6a: (TS03, RT-PCR) PMID:20412781
- Kif3a: (TS03, RT-PCR) PMID:21909995
- Kif3b: (TS03, RT-PCR) PMID:21909995
- Klf10: (TS03, RT-PCR) PMID:20412781
- Klf11: (TS03, RT-PCR) PMID:20412781
- Klf13: (TS03, RT-PCR) PMID:20412781
- Klf16: (TS03, RT-PCR) PMID:20412781
- Klf17: (TS03, RT-PCR) PMID:20412781
- Klf2 (Kruppel-like transcription factor 2 (lung)): (TS03, RT-PCR) PMID:20412781
- Klf4 (Kruppel-like transcription factor 4 (gut)): (TS03, RT-PCR) PMID:20412781
- Klf5: (TS03, RT-PCR) PMID:20412781; (TS03, RT-PCR) PMID:18983969
- Klf8: (TS03, RT-PCR) PMID:20412781
- Klf9: (TS03, RT-PCR) PMID:20412781
- Krt8: (TS03, RT-PCR) PMID:17242206
- Lasp1: (TS03, RT-PCR) PMID:20412781
- Lats1: (TS03, RT-PCR) PMID:19289085
- Lats2: (TS03, RT-PCR) PMID:19289085
- Lcorl: (TS03, RT-PCR) PMID:20412781
- Ldb1: (TS03, RT-PCR) PMID:20412781
- Lgals4: (TS03, RT-PCR) PMID:16786157
- Limd1: (TS03, RT-PCR) PMID:20412781
- Limk1: (TS03, RT-PCR) PMID:20412781
- Limk2: (TS03, RT-PCR) PMID:20412781
- Lims1: (TS03, RT-PCR) PMID:20412781
- Lin28a: (TS03, RT-PCR) PMID:23172912
- Lmo1: (TS03, RT-PCR) PMID:20412781
- Lpp: (TS03, RT-PCR) PMID:20412781
- Lsr: (TS03, RT-PCR) PMID:20412781
- Ltv1: (TS03, RT-PCR) PMID:7545925
- Lztr1: (TS03, RT-PCR) PMID:20412781
- Mael: (TS03, RT-PCR) PMID:20412781
- Mafg: (TS03, RT-PCR) PMID:20412781
- Mafk: (TS03, RT-PCR) PMID:20412781
- Map2k1: (TS03, RT-PCR) PMID:15305288
- Map2k2: (TS03, RT-PCR) PMID:15305288
- Map2k3: (TS03, RT-PCR) PMID:17214902
- Map2k4: (TS03, RT-PCR) PMID:17214902
- Map2k5: (TS03, RT-PCR) PMID:15305288
- Map2k6: (TS03, RT-PCR) PMID:17214902
- Map3k3: (TS03, RT-PCR) PMID:17214902
- Mapk1: (TS03, RT-PCR) PMID:15305288
- Mapk14 (mitogen-activated protein kinase 14): (TS03, RT-PCR) PMID:17214902
- Mapk3: (TS03, RT-PCR) PMID:15305288
- Mapk7: (TS03, RT-PCR) PMID:15305288
- Marf1 (meiosis regulator and mRNA stability 1): (TS03, western) PMID:23090997; (TS03, RT-PCR) PMID:23090997
- Max: (TS03, RT-PCR) PMID:20412781
- Mbd3: (TS03, RT-PCR) PMID:17708683
- Mbnl1: (TS03, RT-PCR) PMID:20412781
- Mbnl2: (TS03, RT-PCR) PMID:20412781
- Mcm10: (TS03, RT-PCR) PMID:21693137
- Mcm7: (TS03, RT-PCR) PMID:37669129
- Mdm2: (TS03, western) PMID:18923161
- Mef2d: (TS03, RT-PCR) PMID:20412781
- Melk: (TS03, RNA in situ) PMID:10417823; (TS03, immunohistochemistry) PMID:10417823; 1 more
- Mga: (TS03, RT-PCR) PMID:20412781
- Mier2 (MIER family member 2): (TS03, RT-PCR) PMID:20412781
- Mir125a: (TS03, RT-PCR) PMID:18347971
- Mir125b-1: (TS03, RT-PCR) PMID:18347971
- Mir125b-2: (TS03, RT-PCR) PMID:18347971
- Mir135a-1: (TS03, RT-PCR) PMID:22132158
- Mir135a-2: (TS03, RT-PCR) PMID:22132158
- Mir145a: (TS03, RT-PCR) PMID:22203953
- Mir151: (TS03, RT-PCR) PMID:23571754
- Mir16-1 (microRNA 16-1): (TS03, RT-PCR) PMID:22203953
- Mir16-2: (TS03, RT-PCR) PMID:22203953
- Mir196b: (TS03, RT-PCR) PMID:22203953
- Mir1a-1: (TS03, RT-PCR) PMID:23571754
- Mir1a-2 (microRNA 1a-2): (TS03, RT-PCR) PMID:23571754
- Mir370: (TS03, RT-PCR) PMID:23399934
- Mkrn1: (TS03, RT-PCR) PMID:20412781
- Mkrn2 (makorin, ring finger protein, 2): (TS03, RT-PCR) PMID:20412781
- Mllt10: (TS03, RT-PCR) PMID:20412781
- Mllt11: (TS03, RT-PCR) PMID:16964442
- Mllt6: (TS03, RT-PCR) PMID:20412781
- Mlx: (TS03, RT-PCR) PMID:20412781
- Mnt: (TS03, RT-PCR) PMID:20412781
- Mob4: (TS03, RT-PCR) PMID:7545925
- Mrpl17: (TS03, RT-PCR) PMID:37940010
- Ms4a1: (TS03, RT-PCR) PMID:16964442
- Msh3: (TS03, RT-PCR) PMID:16964442
- Msh6: (TS03, RT-PCR) PMID:20412781
- Msx1: (TS03, RT-PCR) PMID:20412781
- mt-Nd2: (TS03, RT-PCR) PMID:15895466
- mt-Nd6: (TS03, RT-PCR) PMID:15895466
- Mta1: (TS03, RT-PCR) PMID:20720167; (TS03, western) PMID:20720167
- Mta2: (TS03, western) PMID:20720167; (TS03, RT-PCR) PMID:20412781; 1 more
- Mta3: (TS03, RT-PCR) PMID:20412781; (TS03, RT-PCR) PMID:20720167; 1 more
- Mterf3 (mitochondrial transcription termination factor 3): (TS03, RT-PCR) PMID:20412781
- Mtf1: (TS03, RT-PCR) PMID:20412781
- Mtf2: (TS03, RT-PCR) PMID:20412781
- Mtor: (TS03, western) PMID:33052068
- Mxd1: (TS03, RT-PCR) PMID:20412781
- Mxd3: (TS03, RT-PCR) PMID:20412781
- Mybl1: (TS03, RT-PCR) PMID:20412781
- Mybl2: (TS03, RT-PCR) PMID:20412781
- Myc: (TS03, RT-PCR) PMID:20412781
- Mycn: (TS03, RT-PCR) PMID:20412781
- Mynn: (TS03, RT-PCR) PMID:20412781
- n-R5-8s1: (TS03, RT-PCR) PMID:35554497
- n-R5s28: (TS03, RT-PCR) PMID:35554497
- Nanog: (TS03, RT-PCR) PMID:18448678
- Nav2: (TS03, RT-PCR) PMID:16964442
- Ncoa2: (TS03, RT-PCR) PMID:20412781
- Ncoa3 (nuclear receptor coactivator 3): (TS03, RT-PCR) PMID:20412781
- Ncor1: (TS03, RT-PCR) PMID:20412781
- Ndrg4: (TS03, RT-PCR) PMID:16964442
- Ndufa13: (TS03, RT-PCR) PMID:25561158; (TS03, western) PMID:25561158
